MT-CO1 (Homo sapiens): relations recorded in curated interaction databases

MT-CO1 interacts with APLNR (IntAct/BioGRID) [PMID 28514442, 33961781]; APP (IntAct) [PMID 29610859]; ASGR2 (IntAct/BioGRID) [PMID 26186194, 28514442, 33961781]; ATP5F1C (BioGRID) [PMID 33961781]; C19orf38 (BioGRID) [PMID 33961781]; C5AR1 (BioGRID) [PMID 33961781]; CACNG6 (BioGRID) [PMID 33961781]; CDC42 (BioGRID) [PMID 20936779]; CLEC4G (IntAct/BioGRID) [PMID 18230642, 18624398]; CMC1 (IntAct) [PMID 23260140]; COA1 (IntAct) [PMID 23260140]; COA3 (IntAct/BioGRID) [PMID 23260140, 23362268, 25959673]; COMTD1 (BioGRID) [PMID 33961781]; COX14 (IntAct/BioGRID) [PMID 22356826, 23260140]; COX4I1 (IntAct/BioGRID/HPRD) [PMID 14607829, 22252130, 23260140, 33961781]; COX4I2 (BioGRID) [PMID 33961781]; COX5A (IntAct/BioGRID/HPRD) [PMID 14607829, 28514442]; COX6A1 (BioGRID) [PMID 33961781]; COX6A2 (IntAct) [PMID 23260140]; COX6C (IntAct) [PMID 23260140]; COX7A1 (BioGRID) [PMID 33961781]; COX7B2 (BioGRID) [PMID 33961781]; COX7C (BioGRID) [PMID 33961781]; DIABLO (IntAct) [PMID 20627101]; DLG4 (IntAct/BioGRID) [PMID 21653829].
MT-CO1 interacts with EDNRA (IntAct/BioGRID) [PMID 26186194, 28514442]; EMC1 (BioGRID) [PMID 27342126]; FFAR1 (BioGRID) [PMID 33961781]; GCGR (BioGRID) [PMID 33961781]; GPR141 (IntAct/BioGRID) [PMID 28514442]; GPR17 (BioGRID) [PMID 33961781]; GPR45 (BioGRID) [PMID 33961781]; GPR52 (BioGRID) [PMID 26186194]; GRPR (IntAct/BioGRID) [PMID 28514442]; HSPB2 (IntAct/BioGRID) [PMID 26465331]; HSPD1 (IntAct) [PMID 20627101]; HTR1B (BioGRID) [PMID 33961781]; IL27RA (IntAct/BioGRID) [PMID 28514442]; IMMP1L (IntAct) [PMID 31617661]; KCNMB1 (HPRD) [PMID 16002321]; LIG4 (BioGRID) [PMID 22990118]; MAPT (IntAct) [PMID 35063084]; MCL1 (IntAct) [PMID 20627101]; MEOX2 (BioGRID) [PMID 16335786]; MLNR (BioGRID) [PMID 33961781]; MRPL18 (BioGRID) [PMID 33961781]; MRPL2 (BioGRID) [PMID 33961781]; MRPL40 (IntAct) [PMID 23260140]; MRPL46 (IntAct) [PMID 23260140]; MRPL48 (IntAct) [PMID 23260140].
MT-CO1 interacts with MT-CO2 (BioGRID/HPRD) [PMID 14607829, 22252130]; MT-CO3 (HPRD) [PMID 14607829]; NDUFA9 (IntAct) [PMID 23260140]; NDUFB8 (BioGRID) [PMID 22252130]; NTSR1 (BioGRID) [PMID 33961781]; OPRM1 (IntAct/BioGRID) [PMID 28514442, 33961781]; P2RY12 (IntAct/BioGRID) [PMID 26186194, 28514442]; P2RY8 (BioGRID) [PMID 33961781]; PARK7 (BioGRID) [PMID 18626009]; PRDX4 (BioGRID) [PMID 21988832]; PRKD1 (IntAct/BioGRID) [PMID 31980649]; RAC1 (IntAct/BioGRID) [PMID 31980649]; RDH13 (IntAct) [PMID 23260140]; RETREG3 (IntAct/BioGRID) [PMID 26186194, 28514442, 33961781]; RNF149 (BioGRID) [PMID 33961781]; SIK3 (BioGRID) [PMID 36736316]; SLC15A1 (IntAct/BioGRID) [PMID 28514442]; SLC22A9 (IntAct/BioGRID) [PMID 28514442, 33961781]; SLC25A5 (IntAct) [PMID 23260140]; SLC25A6 (IntAct) [PMID 23260140]; SLC5A8 (IntAct/BioGRID) [PMID 28514442]; SMIM20 (IntAct) [PMID 23260140]; SNCA (BioGRID) [PMID 17893145]; SPPL2B (IntAct/BioGRID) [PMID 28514442]; SURF1 (IntAct) [PMID 23260140].
MT-CO1 interacts with TACR1 (IntAct/BioGRID) [PMID 28514442, 33961781]; TIMM21 (IntAct) [PMID 23260140]; TMEM223 (IntAct) [PMID 23260140]; TSPAN15 (BioGRID) [PMID 33961781]; UBQLN1 (IntAct) [PMID 29610859]; UQCRB (IntAct/BioGRID) [PMID 26186194, 28514442]; UQCRQ (IntAct/BioGRID) [PMID 28514442]; UXS1 (IntAct/BioGRID) [PMID 28514442, 33961781]; VIPR1 (IntAct/BioGRID) [PMID 28514442].
MT-CO1 is affected by copper cation (IntAct) [PMID 14681455, 30030361, 30030519]; heme (IntAct) [PMID 14681455, 30030361, 30030519].
MT-CO1 is in a complex with CMC1 (CORUM) [PMID 23260140]; COA1 (CORUM) [PMID 23260140]; COA3 (CORUM) [PMID 23260140]; COX14 (CORUM) [PMID 23260140]; COX15 (CORUM) [PMID 23260140]; COX16 (CORUM) [PMID 23260140]; COX4I1 (IntAct/CORUM) [PMID 14681455, 23260140, 30030361, 30030519]; COX5A (IntAct/CORUM) [PMID 14681455, 23260140, 30030361, 30030519]; COX5B (IntAct) [PMID 14681455, 30030361, 30030519]; COX6A1 (IntAct) [PMID 14681455, 30030361, 30030519]; COX6B1 (IntAct) [PMID 14681455, 30030361, 30030519]; COX6C (IntAct/CORUM) [PMID 14681455, 23260140, 30030361, 30030519]; COX7A2 (IntAct) [PMID 14681455, 30030361, 30030519]; COX7B (IntAct) [PMID 14681455, 30030361, 30030519]; COX7C (IntAct) [PMID 14681455, 30030361, 30030519]; COX8A (IntAct) [PMID 14681455, 30030361, 30030519]; MT-CO2 (IntAct/CORUM) [PMID 14681455, 23260140, 30030361, 30030519]; MT-CO3 (IntAct/CORUM) [PMID 14681455, 23260140, 30030361, 30030519]; NDUFA4 (IntAct) [PMID 14681455, 30030361, 30030519]; SMIM20 (CORUM) [PMID 26321642]; SURF1 (CORUM) [PMID 23260140]; TIMM21 (CORUM) [PMID 23260140].